Set: T1 (Transitional) B cell:Bone Marrow
Species: Homo sapiens
Database: Enrichr library CellMarker Augmented 2021
Set type: marker genes of a cell type
Resource: http://biocc.hrbmu.edu.cn/CellMarker/

Genes (103):
- PIK3CG (phosphatidylinositol-4,5-bisphosphate 3-kinase catalytic subunit gamma)
- KLRB1 (killer cell lectin like receptor B1)
- CD300A (CD300a molecule)
- C16orf54 (chromosome 16 open reading frame 54)
- SLAMF6 (SLAM family member 6)
- IKZF1 (IKAROS family zinc finger 1)
- NCF1 (neutrophil cytosolic factor 1)
- CD53 (CD53 molecule)
- PARVG (parvin gamma)
- LY9 (lymphocyte antigen 9)
- MNDA (myeloid cell nuclear differentiation antigen)
- ITGAL (integrin subunit alpha L)
- SNX20 (sorting nexin 20)
- GZMA (granzyme A)
- GNLY (granulysin)
- CD247 (CD247 molecule)
- NKG7 (natural killer cell granule protein 7)
- GPR174 (G protein-coupled receptor 174)
- SLA (Src like adaptor)
- MME (membrane metalloendopeptidase)
- CD52 (CD52 molecule)
- TRAF3IP3 (TRAF3 interacting protein 3)
- CD19 (CD19 molecule)
- BTLA (B and T lymphocyte associated)
- IGHD (immunoglobulin heavy constant delta)
- CCR2 (C-C motif chemokine receptor 2)
- DPEP2 (dipeptidase 2)
- GPR65 (G protein-coupled receptor 65)
- ARHGAP15 (Rho GTPase activating protein 15)
- ARHGAP9 (Rho GTPase activating protein 9)
- CD37 (CD37 molecule)
- MS4A1 (membrane spanning 4-domains A1)
- IGHM (immunoglobulin heavy constant mu)
- SIRPG (signal regulatory protein gamma)
- NCF1C (neutrophil cytosolic factor 1C (pseudogene))
- ARHGAP25 (Rho GTPase activating protein 25)
- NCR3 (natural cytotoxicity triggering receptor 3)
- SELL (selectin L)
- CD3E (CD3 epsilon subunit of T-cell receptor complex)
- SIT1 (signaling threshold regulating transmembrane adaptor 1)
- NCF4 (neutrophil cytosolic factor 4)
- STAP1 (signal transducing adaptor family member 1)
- TBX21 (T-box transcription factor 21)
- SLAMF1 (signaling lymphocytic activation molecule family member 1)
- CD40LG (CD40 ligand)
- CD79B (CD79b molecule)
- FCRL3 (Fc receptor like 3)
- TBC1D10C (TBC1 domain family member 10C)
- CD2 (CD2 molecule)
- IL16 (interleukin 16)
- P2RY10 (P2Y receptor family member 10)
- C11orf21 (chromosome 11 open reading frame 21)
- FGR (FGR proto-oncogene, Src family tyrosine kinase)
- VNN2 (vanin 2)
- CYTH4 (cytohesin 4)
- PSTPIP1 (proline-serine-threonine phosphatase interacting protein 1)
- JAML (junction adhesion molecule like)
- TAGAP (T cell activation RhoGTPase activating protein)
- RASAL3 (RAS protein activator like 3)
- S1PR4 (sphingosine-1-phosphate receptor 4)
- BIN2 (bridging integrator 2)
- GMFG (glia maturation factor gamma)
- IL18RAP (interleukin 18 receptor accessory protein)
- GRAP2 (GRB2 related adaptor protein 2)
- MYO1G (myosin IG)
- NCKAP1L (NCK associated protein 1 like)
- ACAP1 (ArfGAP with coiled-coil, ankyrin repeat and PH domains 1)
- GIMAP1 (GTPase, IMAP family member 1)
- PRF1 (perforin 1)
- UBASH3A (ubiquitin associated and SH3 domain containing A)
- EVI2B (ecotropic viral integration site 2B)
- SASH3 (SAM and SH3 domain containing 3)
- GAPT (GRB2 binding adaptor protein, transmembrane)
- ICOS (inducible T cell costimulator)
- TNFSF8 (TNF superfamily member 8)
- TRBC1 (T cell receptor beta constant 1)
- PTPRC (protein tyrosine phosphatase receptor type C)
- GZMK (granzyme K)
- DOK2 (docking protein 2)
- TIPE2 (TNF alpha induced protein 8 like 2)
- PLEK (pleckstrin)
- LCP2 (lymphocyte cytosolic protein 2)
- CYTIP (cytohesin 1 interacting protein)
- ZNF831 (zinc finger protein 831)
- GVINP1 (GTPase, very large interferon inducible pseudogene 1)
- HCLS1 (hematopoietic cell-specific Lyn substrate 1)
- TRAC (T cell receptor alpha constant)
- CD3D (CD3 delta subunit of T-cell receptor complex)
- ZAP70 (zeta chain of T cell receptor associated protein kinase 70)
- IL2RG (interleukin 2 receptor subunit gamma)
- LTB (lymphotoxin beta)
- NCF1B (neutrophil cytosolic factor 1B (pseudogene))
- ARHGAP30 (Rho GTPase activating protein 30)
- GZMH (granzyme H)
- CD5 (CD5 molecule)
- LILRB2 (leukocyte immunoglobulin like receptor B2)
- CD48 (CD48 molecule)
- TRAT1 (T cell receptor associated transmembrane adaptor 1)
- MYO1F (myosin IF)
- CD244 (CD244 molecule)
- CR1 (complement C3b/C4b receptor 1 (Knops blood group))
- GBP5 (guanylate binding protein 5)
- PYHIN1 (pyrin and HIN domain family member 1)
